Organism: Homo sapiens
Source: Probes & Drugs

Targets (6):
- ABCB11 (ATP binding cassette subfamily B member 11): cellular pActivity 4.34
- FAP (fibroblast activation protein alpha): cellular pActivity 6.9
- FFP: biochemical pActivity 4.29
- POLA1 (DNA polymerase alpha 1, catalytic subunit): biochemical pActivity 5.93
- POLG (DNA polymerase gamma, catalytic subunit): biochemical pActivity 6.01
- SLC22A6 (solute carrier family 22 member 6): cellular pActivity 4.87

Compound: ADEFOVIR DIPIVOXIL
